Organism: Homo sapiens
Source: Harmonizome dataset COMPARTMENTS Curated Protein Localization Evidence Scores
Set type: cellular component
Association: protein-cellular component associations by integrating evidence from manual literature curation
Measurement: association by literature curation

Genes (10):
- AP1S1 (adaptor related protein complex 1 subunit sigma 1)
- NCALD (neurocalcin delta)
- AFTPH (aftiphilin)
- AP2A1 (adaptor related protein complex 2 subunit alpha 1)
- AP1G2 (adaptor related protein complex 1 subunit gamma 2)
- SYNRG (synergin gamma)
- CLTCL1 (clathrin heavy chain like 1)
- CLTA (clathrin light chain A)
- CLTC (clathrin heavy chain)
- CLTB (clathrin light chain B)

Set: clathrin coat of trans-golgi network vesicle
A clathrin coat found on a vesicle of the trans-Golgi network. (Gene Ontology, GO_0030130)
